GO term: positive regulation of telomerase RNA localization to Cajal body
Species: Homo sapiens
Database: Gene Ontology annotations
Description: Any process that activates or increases the frequency, rate or extent of telomerase RNA localization to Cajal body.
Identifier: GO:1904874
Synonyms: up regulation of telomerase RNA localization to Cajal body; up-regulation of telomerase RNA localization to Cajal body; upregulation of telomerase RNA localization to Cajal body
Parent terms: is a positive regulation of biological process; is a regulation of telomerase RNA localization to Cajal body
Regulates: positively regulates telomerase RNA localization to Cajal body
Aspect: biological process
Evidence codes: HMP high-throughput mutant phenotype; IMP mutant phenotype

Genes annotated directly (9):
- CCT2 (chaperonin containing TCP1 subunit 2): involved in, IMP (causally upstream of positive regulation of telomere maintenance via telomerase; has input RNAcentral:URS00004A7003_9606; causally upstream of positive regulation of telomere maintenance via telomerase; has input RNAcentral:URS00004416C5_9606) PMID:25467444
- CCT3 (chaperonin containing TCP1 subunit 3): involved in, HMP (causally upstream of positive regulation of telomere maintenance via telomerase; has input RNAcentral:URS00004A7003_9606; causally upstream of positive regulation of telomere maintenance via telomerase; has input RNAcentral:URS00004416C5_9606) PMID:25467444
- CCT6A (chaperonin containing TCP1 subunit 6A): involved in, HMP (causally upstream of positive regulation of telomere maintenance via telomerase; has input RNAcentral:URS00004A7003_9606; causally upstream of positive regulation of telomere maintenance via telomerase; has input RNAcentral:URS00004416C5_9606) PMID:25467444
- CCT8 (chaperonin containing TCP1 subunit 8): involved in, HMP (causally upstream of positive regulation of telomere maintenance via telomerase; has input RNAcentral:URS00004A7003_9606; causally upstream of positive regulation of telomere maintenance via telomerase; has input RNAcentral:URS00004416C5_9606) PMID:25467444
- CCT7 (chaperonin containing TCP1 subunit 7): involved in, HMP (causally upstream of positive regulation of telomere maintenance via telomerase; has input RNAcentral:URS00004A7003_9606; causally upstream of positive regulation of telomere maintenance via telomerase; has input RNAcentral:URS00004416C5_9606) PMID:25467444
- DKC1 (dyskerin pseudouridine synthase 1): involved in, IMP (causally upstream of positive regulation of telomere maintenance via telomerase; has input RNAcentral:URS00004A7003_9606; causally upstream of positive regulation of telomere maintenance via telomerase; has input RNAcentral:URS00004416C5_9606) PMID:25467444
- TCP1 (t-complex 1): involved in, IMP (causally upstream of positive regulation of telomere maintenance via telomerase; has input RNAcentral:URS00004A7003_9606; causally upstream of positive regulation of telomere maintenance via telomerase; has input RNAcentral:URS00004416C5_9606) PMID:25467444
- CCT5 (chaperonin containing TCP1 subunit 5): involved in, HMP (causally upstream of positive regulation of telomere maintenance via telomerase; has input RNAcentral:URS00004A7003_9606; causally upstream of positive regulation of telomere maintenance via telomerase; has input RNAcentral:URS00004416C5_9606) PMID:25467444
- CCT4 (chaperonin containing TCP1 subunit 4): involved in, IMP (causally upstream of positive regulation of telomere maintenance via telomerase; has input RNAcentral:URS00004A7003_9606; causally upstream of positive regulation of telomere maintenance via telomerase; has input RNAcentral:URS00004416C5_9606) PMID:25467444
